Organism: Homo sapiens
Source: Harmonizome dataset GO Cellular Component Annotations 2025
Set type: cellular component
Association: gene-cellular component associations from curated gene annotations
Measurement: association by literature curation

Genes (17):
ACRBP, CCDC136, EQTN, FAM170B, HYAL3, IZUMO1, IZUMO3, PCSK4, RAB6A, SERPINA5, SPACA1, SPACA3, SPACA4, TEKT3, TMEM190, TMEM95, VPS13B

Set: acrosomal membrane
The membrane that surrounds the acrosomal lumen. The acrosome is a special type of lysosome in the head of a spermatozoon that contains acid hydrolases and is concerned with the breakdown of the outer membrane of the ovum during fertilization. (Gene Ontology, GO_0002080)
Link: http://amigo.geneontology.org/amigo/term/GO:0002080
